Organism: Macaca mulatta
Source: Gene Ontology annotations
Aspect: biological process
Evidence codes: IBA biological aspect of ancestor; IEA electronic annotation

Genes annotated directly (2):
- GAA (alpha glucosidase): involved in, IEA
- GABARAPL1 (GABA type A receptor associated protein like 1): involved in, IEA

Genes annotated directly: involved in, IBA (8):
ATG2A, WDR45B, ATG12, ATG2B, RB1CC1, WIPI1, WIPI2, ATG3

GO term: glycophagy
The selective degradation of glycogen by macroautophagy.
Identifier: GO:0061723
Parent terms: is a glycogen catabolic process; is a macroautophagy
